Chlorfenvinfos
Homo sapiens, DSigDB

Evidence: text mining of abstracts

Genes named with it (2):
- ACHE (acetylcholinesterase (Yt blood group)): PMID 21647289, 23474396, 20169407, 21748880, 21237238
- AATF (apoptosis antagonizing transcription factor): PMID 22494374, 24535665, 24535665, 20684482, 22498023, 22498023
